17254359-Table1
Homo sapiens, Harmonizome dataset GeneSigDB Published Gene Signatures

Study: PMID:17254359
Link: http://genesigdb.org/genesigdb/signaturedetail.jsp?signatureId=17254359-Table1
Set type: PubMedID
Association: gene-PubMedID associations by PubMedID of publication reporting gene signature
Measurement: association by data aggregation

Genes (30):
- CTCFL (CCCTC-binding factor like)
- H19 (H19 imprinted maternally expressed transcript)
- CT47A11 (cancer/testis antigen family 47 member A11)
- CSTA (cystatin A)
- CLDN11 (claudin 11)
- SYT13 (synaptotagmin 13)
- MAEL (maelstrom spermatogenic transposon silencer)
- CTAG1B (cancer/testis antigen 1B)
- DAZL (deleted in azoospermia like)
- EMILIN2 (elastin microfibril interfacer 2)
- MFAP5 (microfibril associated protein 5)
- MAGEA4 (MAGE family member A4)
- SPANXA1 (sperm protein associated with the nucleus, X-linked, family member A1)
- GTSF1 (gametocyte specific factor 1)
- IGFL2 (IGF like family member 2)
- MAGEA3 (MAGE family member A3)
- MAGEA11 (MAGE family member A11)
- MAGEA6 (MAGE family member A6)
- DNAJC15 (DnaJ heat shock protein family (Hsp40) member C15)
- MAGEA12 (MAGE family member A12)
- CST6 (cystatin E/M)
- FMR1NB (FMR1 neighbor)
- MAGEB2 (MAGE family member B2)
- PNOC (prepronociceptin)
- KCTD14 (potassium channel tetramerization domain containing 14)
- MAGEA1 (MAGE family member A1)
- TKTL1 (transketolase like 1)
- GCNA (germ cell nuclear acidic peptidase)
- HCLS1 (hematopoietic cell-specific Lyn substrate 1)
- TPM2 (tropomyosin 2)
